Mungos mungo: curated Gene Ontology annotations
Source: UniProt-GOA
Evidence codes: ISS sequence or structural similarity

mitochondrial inner membrane (cellular component, GO:0005743)
- MT-CYB (Cytochrome b): located in, ISS
- MT-ND2 (NADH-ubiquinone oxidoreductase chain 2): located in, ISS

mitochondrial electron transport, NADH to ubiquinone (biological process, GO:0006120)
- MT-ND2: involved in, ISS

mitochondrial respiratory chain complex I assembly (biological process, GO:0032981)
- MT-ND2: involved in, ISS

NADH dehydrogenase (ubiquinone) activity (molecular function, GO:0008137)
- MT-ND2: enables, ISS
